# Secretory Progenitor Cell Esophagus Human

Organism: Homo sapiens
Source: Enrichr library CellMarker 2024
Set type: marker genes of a cell type
Resource: http://bio-bigdata.hrbmu.edu.cn/CellMarker/

Genes (73):
S100A8 CDKN2A MID2 SECTM1 ATP10B SLC6A14 STEAP4 PRSS8 GAN GPR160 PDE9A RNF103-CHMP3 PDP1 MANSC1 BLNK CACNB1 CYP2B6 VCPKMT DUOXA2 TMPRSS11E EPS8L1 MNX1 YJU2 SORD MLF2
MCPH1 PRSS27 PDZK1IP1 GPRC5A GDPD3 ZFAND2A SPRR2A MBD6 HOPX BMAL2 SPNS2 DUOX2 AGFG2 GPT2 TGM2 TOR1B APOBEC3A SLC15A1 TMPRSS11D OAS1 LIPC ST3GAL4 ZNF710 BAHD1 ISG15
GBP4 CTSV DUSP5 KRT78 CALHM2 GIT2 USP6NL VASN TBC1D2 MUC21 ADM NCCRP1 MUC3A KYNU CEACAM1 PRSS22 HTRA2 GCK NTHL1 TMPRSS11B DUSP10 MACC1 HDAC9
